Gene list: TG(18:1(11Z)/o-18:0/20:2n6)
Species: Homo sapiens
Database: Harmonizome dataset HMDB Metabolites of Enzymes
Link: http://www.hmdb.ca/metabolites/HMDB49689
Set type: metabolite
Association: protein-metabolite associations by manual literature curation
Measurement: association by literature curation

Genes (34):
SLC27A1, LIPA, LIPE, LPL, P4HB, DGAT2, MGLL, CPT1A, MOGAT1, APOC3, MOGAT2, LIPF, APOA1, MOGAT3, CES1, LIPG, MTTP, APOA5, PLB1, PNLIP, APOB, CD36, CPT1B, DGAT1, PNPLA3,
PNLIPRP1, CETP, CPT2, PNLIPRP2, CEL, APOE, LIPC, PNPLA4, APOA4
